# PE(24:1(15Z)/22:2(13Z,16Z))

Organism: Homo sapiens
Source: Harmonizome dataset HMDB Metabolites of Enzymes
Set type: metabolite
Association: protein-metabolite associations by manual literature curation
Measurement: association by literature curation

Genes (42):
PLSCR5, ATP9A, ATP8B1, PLA2G2E, PEBP1, ATP8A1, PEMT, PLSCR1, PLA2G10, PLSCR2, ATP8B4, PLD4, PLA2G4A, PLA2G5, PLA2G3, PLA2G12B, PLD1, ATP11C, PLA2G4B, PEBP4, PLSCR4, ATP11A, NAPEPLD, PLA2G2D, PLA2G1B,
PLD3, ABHD4, ATP8A2, CEPT1, ATP10D, PLTP, ATP10B, PISD, PLSCR3, ATP8B3, PLA2G6, PLD2, PLA2G2F, ATP10A, SELENOI, ATP11B, ATP8B2

Link: http://www.hmdb.ca/metabolites/HMDB09767
